Organism: Homo sapiens
Source: DGIdb

Targets (6):
- AR (androgen receptor): DTC
- GLP1R (glucagon like peptide 1 receptor): DTC
- IDH1 (isocitrate dehydrogenase (NADP(+)) 1): DTC
- KCNH2 (potassium voltage-gated channel subfamily H member 2): DTC
- SLC6A2 (solute carrier family 6 member 2): inhibitor; ChEMBL
- SLC6A4 (solute carrier family 6 member 4): inhibitor; ChEMBL

Compound: NORTRIPTYLINE HYDROCHLORIDE
